Term: Shwachman-Diamond syndrome
Species: Homo sapiens
Database: DISEASES (Jensen lab), knowledge channel; confidence from 1 to 5
Description: A syndrome characterized by exocrine pancreatic insufficiency, bone marrow failure and skeletal abnormalities.
Identifier: DOID:0060479
Synonyms: congenital lipomatosis of pancreas; metaphyseal chondrodysplasia, Shwachman type; pancreatic insufficiency and bone marrow dysfunction; SDS; SDS1; Shwachman-Bodian-Diamond syndrome
Parent terms: is a metaphyseal dysplasia; is a exocrine pancreatic insufficiency; is a lipomatosis; is a Congenital Bone Marrow Failure Syndromes

Genes annotated directly: confidence 5, MedlinePlus (4):
- SRP54 (signal recognition particle 54)
- EFL1 (elongation factor like GTPase 1)
- SBDS (SBDS ribosome maturation factor)
- DNAJC21 (DnaJ heat shock protein family (Hsp40) member C21)
